Organism: Homo sapiens
Source: Enrichr library Enrichr Users Contributed Lists 2020
Set type: gene lists contributed by users
Resource: https://maayanlab.cloud/Enrichr

Genes (119):
ACTR5, AK2, AKT3, ANKRD44, ANP32E, ARL5B, ARL6IP4, AS3MT, ATXN7, B3GAT1, BAG5, BOLL, CD46, CENPM, CEP170, CLCN3, CNOT1, CTSH, CTSK, CTSS, CUL3, CYP2D6, CYP2D7, DESI1, DNAJC19,
DPEP3, DRG2, EIF5, ELOVL7, ENSA, EPHX2, ESRP2, FAM216A, FES, G3BP1, GATAD2A, GID4, GLYCTK, GMIP, GNL3, GPM6A, GPN3, HSPA9, IK, IMMP2L, IREB2, IRF3, ITGAL, ITIH4, KCNJ13,
KLC1, LIG1, LPAR2, LRRFIP2, MAN2A2, MARS2, MCHR1, MED19, MED8, MEI1, MLH1, MTCH2, NAGA, NDUFA2, NEK4, NFATC3, NIP7, NT5C2, NUCB1, NUDT1, OGFOD2, PCCB, PHF5A, PLCB2, PLCL1,
POGZ, PPM1M, PRMT7, PSMA4, PSMB10, RERE, RILPL2, SBNO1, SDCCAG8, SERPING1, SETD6, SF3B1, SFR1, SFXN2, SH3PXD2A, SHMT1, SLC27A3, SLC7A6, SMPD3, SNX19, SPCS1, SRA1, SREBF1, SREBF2, STAB1,
STAT2, STAT6, SUFU, SYNGR1, TEF, TIMM10, TINAGL1, TMTC1, TMX2, TOM1L2, VPS29, VSIG2, WBP1L, WDR55, WDR82, ZDHHC5, ZMAT2, ZNF592, ZSWIM6

Set: Biological insights from 108 schizophrenia-associated genetic loci
